# symbiont-mediated suppression of host resistance gene-dependent defense response

Organism: Candida albicans SC5314
Source: Gene Ontology annotations
Aspect: biological process
Evidence codes: IMP mutant phenotype

A process in which a symbiont inhibits or disrupts the normal execution of the resistance gene-dependent defense response of the host organism. The host is defined as the larger of the organisms involved in a symbiotic interaction.

Genes annotated directly (4):
- NCE103 (carbonate dehydratase): acts upstream of or within, IMP PMID:38259065
- PHO84 (phosphate transporter): acts upstream of or within, IMP PMID:38259065
- RCA1 (Rca1p): acts upstream of or within, IMP PMID:38259065
- SCH9 (serine/threonine protein kinase): acts upstream of or within, IMP PMID:38259065

Identifier: GO:0033660
Synonyms: down regulation by symbiont of defense response in host by specific elicitors; down-regulation by symbiont of host gene-for-gene resistance; downregulation by symbiont of pathogen-race/host plant cultivar-specific resistance in symbiont; negative regulation by symbiont of host resistance gene-dependent defense response; suppression by symbiont of host resistance gene-dependent defense response
Parent terms: is a symbiont-mediated suppression of host defenses; is a symbiont-mediated perturbation of host resistance gene-dependent defense response
